RNA N6-methyladenosine methyltransferase complex
Mus musculus, Gene Ontology annotations

A RNA methyltransferase complex that catalyzes the post-transcriptional methylation of adenosine to form N6-methyladenosine (m6A). In budding yeast, the MIS complex consists of Mum2p, Ime4p and Slz1p. In vertebrates, the complex consists of METTL3, METTL14 and associated components WTAP, ZC3H13, VIRMA, CBLL1/HAKAI and in some cases of RBM15 (RBM15 or RBM15B).

Identifier: GO:0036396
Synonyms: Mum2, Ime4, and Slz1 complex; WMM complex
Parent terms: is a methyltransferase complex
Aspect: cellular component
Evidence codes: IBA biological aspect of ancestor; IDA direct assay; IEA electronic annotation; ISO sequence orthology; ISS sequence or structural similarity

Genes annotated directly (11):
- Cbll1 (Cbl proto-oncogene like 1): part of, IDA PMID:29547716; IEA; ISO
- Wtap (WT1 associating protein): part of, IDA PMID:29547716; IBA; ISO
- Virma (vir like m6A methyltransferase associated): colocalizes with, ISS; IEA; ISO | part of, IDA PMID:29547716; IBA; ISO
- Mettl4 (methyltransferase 4, N6-adenosine): part of, ISO
- Mettl5 (methyltransferase 5, N6-adenosine): part of, IEA; ISO
- Mettl3 (methyltransferase 3, N6-adenosine-methyltransferase complex catalytic subunit): part of, IDA PMID:29547716; IBA; IEA; ISO
- Trmt112 (tRNA methyltransferase 11-2): part of, IEA; ISO
- Rbm15b (RNA binding motif protein 15B): part of, ISS; IEA; ISO
- Zc3h13 (zinc finger CCCH type containing 13): part of, IDA PMID:29547716; IBA; ISO
- Rbm15 (RNA binding motif protein 15): part of, ISS; IEA; ISO
- Mettl14 (methyltransferase 14, N6-adenosine-methyltransferase subunit): part of, IDA PMID:29290617; IDA PMID:29547716; ISS; IBA; 2 more
